Organism: Homo sapiens
Source: Enrichr library GO Biological Process 2026
Set type: genes annotated to a Gene Ontology biological process
Resource: http://www.geneontology.org/

Genes (14):
- TFRC (transferrin receptor)
- PRKN (parkin RBR E3 ubiquitin protein ligase)
- OMA1 (OMA1 zinc metallopeptidase)
- MIEF1 (mitochondrial elongation factor 1)
- HUWE1 (HECT, UBA and WWE domain containing E3 ubiquitin protein ligase 1)
- PID1 (phosphotyrosine interaction domain containing 1)
- MSTO1 (misato mitochondrial distribution and morphology regulator 1)
- MUL1 (mitochondrial E3 ubiquitin protein ligase 1)
- ADCK1 (aarF domain containing kinase 1)
- BNIP3 (BCL2 interacting protein 3)
- MTCH2 (mitochondrial carrier 2)
- YME1L1 (YME1 like 1 ATPase)
- PLD6 (phospholipase D family member 6)
- VAT1 (vesicle amine transport 1)

Set: Regulation of Mitochondrial Fusion (GO:0010635)
